Organism: Caenorhabditis elegans
Source: Alliance of Genome Resources curated wild-type expression

Genes expressed here (31):
- alx-1 (Apoptosis-linked gene 2-interacting protein X 1): (Nematoda Life Stage, in situ reporter) PMID:16236769
- cdf-1 (Cation diffusion facilitator family protein 1;Zinc transporter 1): (Nematoda Life Stage, in situ reporter) PMID:12015965
- ceh-20 (Homeobox protein ceh-20): (Nematoda Life Stage, in situ reporter) PMID:17084835
- cki-2 (Cyclin-dependent kinase inhibitor domain-containing protein): (Nematoda Life Stage, in situ reporter) PMID:19597327
- cwn-2 (Protein Wnt-2): (Nematoda Life Stage, in situ reporter) PMID:16930586
- dab-1 (PID domain-containing protein): (Nematoda Life Stage, in situ reporter) PMID:14630941
- daf-12 (Nuclear hormone receptor HR3;Nuclear hormone receptor family member daf-12): (Nematoda Life Stage, in situ reporter) PMID:10859169
- ddb-1 (DNA damage-binding protein 1): (Nematoda Life Stage, in situ reporter) PMID:17145765
- dep-1 (Receptor-type tyrosine-protein phosphatase dep-1): (Nematoda Life Stage, in situ reporter) PMID:15901674
- dre-1 (F-box domain-containing protein;F-box protein dre-1): (Nematoda Life Stage, in situ reporter) PMID:17336909
- ect-2 (Protein ECT2): (Nematoda Life Stage, in situ reporter) PMID:16170304
- egl-17 (uncharacterized protein): (Nematoda Life Stage, in situ reporter) PMID:9463355
- egl-18 (Putative transcription factor egl-18): (Nematoda Life Stage, in situ reporter) PMID:12399309; (Nematoda Life Stage, in situ reporter) PMID:14975731
- eor-1 (C2H2-type domain-containing protein;Zinc finger protein): (Nematoda Life Stage, in situ reporter) PMID:12130541
- eor-2 (EOR-2): (Nematoda Life Stage, in situ reporter) PMID:12130541
- eps-8 (SAM domain-containing protein;SH3 domain-containing protein): (Nematoda Life Stage, in situ reporter) PMID:16688213; (Nematoda Life Stage, immunohistochemistry) PMID:16688213
- let-765 (Protein strawberry notch homolog): (Nematoda Life Stage, in situ reporter) PMID:20230814
- lin-12 (lin-12/Notch intracellular domain): (Nematoda Life Stage, in situ reporter) PMID:8647389
- lin-17 (Frizzled-4): (Nematoda Life Stage, in situ reporter) PMID:8804313
- lin-36 (Protein lin-36): (Nematoda Life Stage, in situ reporter) PMID:10393123
- lst-5 (C2H2-type domain-containing protein): (Nematoda Life Stage, in situ reporter) PMID:28041904
- mab-5 (Homeobox protein mab-5): (Nematoda Life Stage, immunohistochemistry) PMID:8103754
- mir-84 (ncRNA): (Nematoda Life Stage, in situ reporter) PMID:15766527
- mom-2 (Protein mom-2): (Nematoda Life Stage, in situ reporter) PMID:16930586; (Nematoda Life Stage, in situ reporter) PMID:15369677
- nhr-57 (Nuclear hormone receptor family member nhr-57): (Nematoda Life Stage, in situ reporter) PMID:31126994
- plx-1 (Sema domain-containing protein): (Nematoda Life Stage, in situ reporter) PMID:11959816; (Nematoda Life Stage, in situ reporter) PMID:15936335
- sel-2 (Putative neurobeachin homolog): (Nematoda Life Stage, in situ reporter) PMID:17215302
- smp-1 (Sema domain-containing protein;Semaphorin-1A): (Nematoda Life Stage, in situ reporter) PMID:15936335
- sur-2 (Mediator of RNA polymerase II transcription subunit 23): (Nematoda Life Stage, in situ reporter) PMID:7557379
- vang-1 (Vang-like protein): (Nematoda Life Stage, in situ reporter) PMID:18724937
- W05B10.4 (Ras-associating domain-containing protein): (Nematoda Life Stage, in situ reporter) PMID:11997343

Structure: P7.paa
Anterior daughter cell of P7.pa, fuses into hermaphrodite vulD syncytium.
Identifier: WBbt:0004448
Parent terms: is a post-embryonic cell; is a vulval syncytia precursor
